Organism: Xenopus laevis
Source: Alliance of Genome Resources disease annotations
Evidence codes: IEA electronic annotation

Associated genes (5):
- apob.L (apolipoprotein B L homeolog): marker via orthology, IEA based on APOB (Hsa)
- apob.S (apolipoprotein B S homeolog): marker via orthology, IEA based on APOB (Hsa)
- cyp1a1.L (cytochrome P450 family 1 subfamily A member 1 L homeolog): implicated via orthology, IEA based on CYP1A1 (Hsa)
- cyp1a1.S (cytochrome P450 family 1 subfamily A member 1 S homeolog): implicated via orthology, IEA based on CYP1A1 (Hsa)
- ppard.S (peroxisome proliferator activated receptor delta S homeolog): marker via orthology, IEA based on PPARD (Hsa)

Further genes annotated to more specific terms (209):
abcc2.L, abo.2.L, abo.3.L, abo.4.L, abop.L, ace.L, actr3.L, actr3.S, adrb2.L, adrb2.S, alb.L, alb.S, alox5.L, alox5.S, antxr1.L, antxr1.S, anxa2.L, anxa2.S, apc.L, apc.S, apoa1.L, apoa1.S, apoe.L, apoe.S, arid1a.L,
arid1a.S, atg101.L, atg101.S, axin2l.L, axin2l.S, bap1.L, bap1.S, becn1.L, braf.L, braf.S, bub1b.L, calr.L, calr.S, cdk1.L, cdk1.S, cfl1.L, cfl1.S, clptm1l.S, cycs.L, cycs.S, cyp17a1.L, ddr2.L, ddr2.S, ddr2l.S, dpyd.L,
egf.L, ezh2.L, ezh2.S, fas.S, faslg.L, faslg.S, fgf2.L, fgf2.S, fscn1.L, fscn1.S, fut1.L, fut1.S, fut2.L, fut2.S, gata6.L, gata6.S, gli1.L, gli1.S, gnas.L, gnas.S, gpx3.L, gpx3.S, gstm1.S, gstp1.L, hdac6.L,
hgf.L, hgf.S, hsp90aa1.L, hsp90ab1.L, hsp90ab1.S, idh1.L, idh1.S, idh2.L, idh2.S, ifitm1.L, ifitm1.S, il10.L, il10.S, il1r2.L, il4r.L, il4r.S, il6.L, il6.S, ins.L, ins.S, junb.L, junb.S, keap1.L, keap1.S, kit.L,
kit.S, kmt2c.L, kmt2c.S, krasl.L, krasl.S, lrp1b.L, lrp1b.S, mdm2.L, mdm2.S, met.L, met.S, mgmt.L, mgmt.S, mki67.L, mki67.S, mmp2.S, mmp9.2.L, mmp9.2.S, mmp9.S, mthfr.L, mthfr.S, mtus1.L, mtus1.S, muc2.L, muc4.L,
muc4.S, muc5ac.L, muc5ac.S, muc6.L, ncam1.L, ncam1.S, nos2.L, nos2.S, notch1.L, notch1.S, ogg1.L, osbp2.L, osbp2.S, panx2.L, panx2.S, pawr.L, pawr.S, pbrm1.L, pir.L, ppia.L, ppia.S, ppp3ca.L, ppp3ca.S, prex2.L, prex2.S,
prss2.L, prss56.L, prss56.S, ptch1.L, ptch1.S, pten.L, pten.S, ptgs2.L, ptgs2.S, rac1.L, rassf8.L, rassf8.S, rbp4.L, rbp4.S, rictor.L, rictor.S, rnf43.L, rnf43.S, runx1.L, runx1.S, runx3.L, runx3.S, slc4a4.L, slc4a4.S, slc60a1.L,
slc60a1.S, slc7a5.L, slc7a5.S, smad10.L, smad10.S, smad4.L, smad4.S, socs3.L, socs3.S, socs3l.L, socs3l.S, sox2.L, sox2.S, tep1.L, tert.L, tgfa.L, tgfa.S, tgfb1.L, tgfb1.S, thbs1.L, thbs1.S, tjp1.S, ttr.L, ttr.S, tymp.L,
ubr5.L, ubr5.S, wdhd1.L, wnt9a.L, wnt9a.S, xpo1.L, xpo1.S, xrcc1.L, xrcc1.S

Disease: biliary tract cancer
A hepatobiliary system cancer that results in malignant growth located in the gallbladder or located in the bile duct.
Identifier: DOID:4607
Synonyms: malignant tumour of biliary tract
Parent terms: is a hepatobiliary system cancer
Child terms with annotated genes: gallbladder cancer (66); bile duct cancer (158)
